Organism: Homo sapiens
Source: ChEA3 tissue library, heart
Content: genes co-expressed with the factor in samples of this tissue

Co-expressed genes (300):
PPWD1 ZNF782 U2SURP LEMD3 CEP95 GABPB1 ZNF45 ZNF418 TAF2 ANGEL2 DMTF1 THOC1 RBM26 FUBP1 ZNF510 PTBP2 TPP2 ZNF250 MSANTD2 SUPT20H KMT5B CNTRL ZNF776 ZNF426 MPHOSPH9
THUMPD2 ZFP14 RNGTT MED17 MAP4K3 MED23 ZNF823 ZNF326 TUBGCP5 DCLRE1C NCBP1 RLF CEP44 ATF2 RTTN PAN3 CEP43 ZMYM4 TTC21B LATS1 WDR75 MAP3K4 TUT4 FAM76B ZNF254
PRPF39 SMC6 STAG1 USP45 WDR35 CENPI NUP160 COG2 ZFP1 CCNT2 ZNF559 ZNF234 PAXIP1 PIK3C3 CCDC88A ZNF223 MAPK8 SECISBP2 ZNF714 UBR1 TRAPPC8 TBC1D31 QSER1 ALS2 PACRGL
RUFY2 CNOT6 ZNF182 MIER3 GPRASP3 MYNN RIMKLB MRPL42 ELP3 COG3 TENT2 JMJD1C SETD2 ZNF285 CDC27 ZNF644 ZNF140 LIN54 ZNF780A ZNF146 ZNF107 RAPGEF6 ICE2 PDS5B CEP290
PARP11 S100PBP INTS8 ZNF180 SMARCAD1 CNTLN ZNF551 KBTBD2 HACE1 RMP64 MCM9 GEMIN5 SF3B1 HDAC8 PKP4 EMSY NEMP2 METTL4 UTP20 THAP12 VPS54 NUP88 HEMK2 RIT1 OTUD3
RCBTB1 DEPDC5 MIOS LARS1 GTF3C3 GLMN ZNF627 GEN1 POLR1B TTC12 GORAB SLF1 SPEF2 SESTD1 CEP192 ZNF451 ZNF33B MLH3 SPICE1 ANAPC1 ZFAND4 WDR19 CENPC SLC10A7 PIK3R4
PPP4R3A ATF7IP EPC2 ZNF431 RELCH ZNF530 ZKSCAN5 CBLL1 USP16 KCTD3 HEATR5B MBIP LTN1 TFAM PHLPP2 PMS1 CCNC IFT88 RABEP1 ZDHHC17 ZFP62 DCAF1 NAA16 NUP58 ZFP82
TXNDC16 POLR2B ZNF420 HECTD2 LRP6 ZBTB14 NR2C2 SCAF11 ZNF678 ZNF135 GON4L HAUS6 TDRD3 ZNF17 DOP1A ZNF623 BCLAF1 ZNF621 AGO4 NOL8 UBR5 IPO8 ZNF614 CHM TIAL1
WDFY2 ODR4 ZNF557 ARFGEF1 ZNF224 ZNF12 HFM1 ZNF432 VEZT TRIT1 PARN ZNF480 RP11-437B10.1 ITCH ZSCAN12 GPATCH2 ZSCAN26 SKIC3 ZNF43 AASDH ZNF138 IFT172 SENP5 ICE1 TP53BP1
BRAF ZNF35 ATAD2B ZNF708 ZNF461 TARBP1 RSBN1 ZBTB1 APPL2 NCAPD3 FRRS1 ETV3 ZNF594 PUS10 GTPBP10 HLTF TCF12 RAD51B NHLRC3 NUP98 FAM111B ZNF615 EPC1 ZNF606 EEIG2
SOX5 POLD3 RBBP8 TIA1 SMAD5 SRFBP1 MAGI3 GAS2L3 DCLRE1A ZNF304 ZNF721 MKLN1 TCEANC THUMPD1 ARID2 CPSF6 ZNF235 RBL1 PALS1 ATL2 ZNF197 GPSM2 DHX40 CPAP KIAA1143
EFHC1 ZNF33A ZNF141 COP1 DZANK1 BLTP3B TNKS CEP83 BTBD7 MAP3K2 DDHD2 CEP70 MCM8 CNOT10 CEP152 TOP2B NUP153 NUP155 ZNF233 ZFX TOPBP1 IFT74 MAK16 PIBF1 ZFYVE16

Transcription factor: ZNF700 (zinc finger protein 700)
